# normal interphase microtubules

Organism: Schizosaccharomyces pombe
Source: PomBase single-locus phenotype annotations

A physical cellular phenotype observed in the vegetative growth phase of the life cycle in which the amount, distribution, and morphology of cytoplasmic microtubules is normal (i.e. indistinguishable from wild type) during interphase of the mitotic cell cycle.

Genes whose perturbation gives this phenotype (17):
- pom2 (DYRK family protein kinase Pom2): pom2delta (deletion, microscopy) PMID:22174761
- nda3 (beta-1 tubulin): nda3-TB101 (amino_acid_mutation, Not assayed or wild type, microscopy) PMID:33925026
- nuc2 (anaphase-promoting complex TPR lobe subcomplex subunit Apc3): nuc2+ (wild_type, Overexpression, microscopy) PMID:7622618
- tip1 (CLIP170 family protein Tip1): tip1delta299 (partial_amino_acid_deletion, Not assayed or wild type, microscopy) PMID:11007487
- mal3 (microtubule-binding protein Mal3): mal3-Q89R (amino_acid_mutation, Not assayed or wild type, microscopy) PMID:22134091
- pom1 (DYRK family cell polarity protein kinase Pom1): pom1delta (deletion, microscopy) PMID:9573052
- csi2 (protein Csi2): csi2delta (deletion, microscopy) PMID:25253718
- rax2 (cell polarity factor Rax2): rax2delta (deletion, microscopy) PMID:17085965
- mto1 (gamma tubulin complex linker Mto1): mto1-427 (amino_acid_mutation, Not assayed or wild type, microscopy) PMID:36980258
- mmd1 (deoxyhypusine hydroxylase): mmd1-1 (amino_acid_mutation, Not assayed or wild type, microscopy) PMID:14767070
- rho1 (Rho family GTPase Rho1): rho1-F40Y (amino_acid_mutation, Overexpression, microscopy) PMID:9372443; rho1-V39T (amino_acid_mutation, Overexpression, microscopy) PMID:9372443; rho1+ (wild_type, Knockdown, microscopy) PMID:9372443
- bgs1 (primary septum and spore wall linear 1,3-beta-glucan synthase catalytic subunit Bgs1): cps1-N12 (unknown, Not assayed or wild type, microscopy) PMID:10503548
- cdc2 (cyclin-dependent protein kinase Cdk1/Cdc2): cdc2-3w (amino_acid_mutation, Not assayed or wild type, microscopy) PMID:2406029
- cam1 (calmodulin): cam1-E14 (amino_acid_mutation, Not assayed or wild type, microscopy) PMID:9264467
- cdc12 (cytokinetic formin Cdc12): cdc12-112 (amino_acid_mutation, Not assayed or wild type, microscopy) PMID:12791993
- kin1 (MARK/PAR-1 kinase Kin1): kin1delta (deletion, microscopy) PMID:14596912
- ppc89 (protein Ppc89): ppc89+ (wild_type, Knockdown, cell growth assay) PMID:16775007

Identifier: FYPO:0001400
Synonyms: normal cytoplasmic microtubules during mitotic interphase; normal interphase cytoplasmic microtubules; normal interphase microtubules during vegetative growth
Parent terms: is a normal cytoplasmic microtubules during vegetative growth
